positive regulation of mRNA splicing, via spliceosome (GO:0048026)
Rattus norvegicus, miEAA, GO Annotations indirect mature

microRNAs (1):
rno-miR-17-5p
